Phenotype: oxidative stress resistance: decreased (phenylhydrazine)
Species: Saccharomyces cerevisiae S288C
Database: Saccharomyces Genome Database phenotype annotations
Parent terms: is a oxidative stress resistance: decreased

Genes whose perturbation gives this phenotype (1):
- ZWF1 (glucose-6-phosphate dehydrogenase): null, classical genetics PMID:2269430
